# integumentary system cancer

Organism: Homo sapiens
Source: Harmonizome dataset GWASdb SNP-Disease Associations
Set type: disease
Association: gene-disease associations by manual GWAS curation
Measurement: genetic association by data aggregation from genome-wide association and other genetic association studies

An organ system cancer that is located_in the skin, hair and nails. (Human Disease Ontology, DOID_0060122)

Genes (73):
MC1R, TYR, HERC2, CDK10, IRF4, TP53, CLPTM1L, SLC45A2, DBNDD1, MYH7B, PIGU, CPNE7, PADI6, FTO, NCOA6, SPATA33, DEF8, BPIFA3, AFG3L1P, FLACC1, PLA2G6, MX2, ATM, CASP8, GRM5,
MTAP, NID1, CDK5RAP1, PARP1, PHF20, ANKRD11, ZNF276, DPEP1, FANCA, ANXA9, PRDM15, PPARGC1B, CSMD1, NTM, RALY, PRMT8, COTL1, TCF7L2, DOCK8, ZNF18, M6PR, SAFB2, SOX6, UBAC2, RPS7P5,
NTN1, TOX2, PPA2, PARD3B, DNAH9, PTPRG, ZFAT, ELMO1, E2F1, ERO1A, ITPR3, TNFRSF19, GRM7, DLGAP1, KIF16B, HDAC4, PCDH15, KCNK2, LST1, ALDH9A1, CLEC4M, STK4, KIFC3

Link: http://jjwanglab.org/gwasdb/gwasdb2/gwasdb2/go_trait/DOID:0060122
